Cell type: Gamma delta(γδ) T cell, Airway
Species: Homo sapiens
Database: CellMarker 2.0
Cell Ontology: CL:0000798
Papers: Longitudinal profiling of respiratory and systemic immune responses reveals myeloid cell-driven lung inflammation in severe COVID-19. Immunity 2021 (PMID 33765436)
Tissue: Airway
Condition: normal

Marker genes (1):
- NCAM1 (neural cell adhesion molecule 1): reported as CD56; experiment (PMID 33765436)
